Organism: Homo sapiens
Source: DSigDB
Evidence: PubChem bioassay activity

Targets (6):
- PPARG (peroxisome proliferator activated receptor gamma)
- ESR1 (estrogen receptor 1): Potency 6.9167 uM; Ratio Potency (uM) 8.37973 uM
- PPARD (peroxisome proliferator activated receptor delta): Potency 54.941 uM
- NFE2L2 (NFE2 like bZIP transcription factor 2): Potency 0.6113 uM; Ratio Potency (uM) 0.815189 uM; Potency 2.7306 uM
- AR (androgen receptor): Potency 27.306 uM
- CYP19A1 (cytochrome P450 family 19 subfamily A member 1): Potency 30.6379 uM

Compound: DINOSEB
